Cell type: Natural killer cell, Brain, Glioblastoma
Species: Homo sapiens
Database: CellMarker 2.0
Cell Ontology: CL:0000623
Papers: Immune phenotyping of diverse syngeneic murine brain tumors identifies immunologically distinct types. Nature communications 2020 (PMID 32764562) | Neoadjuvant PD-1 blockade induces T cell and cDC1 activation but fails to overcome the immunosuppressive tumor associated macrophages in recurrent glioblastoma. Nature communications 2021 (PMID 34836966)
Tissue: Brain
Condition: Glioblastoma

Marker genes (3):
- NCAM1 (neural cell adhesion molecule 1): reported as CD56; experiment (PMID 34836966)
- NCR3 (natural cytotoxicity triggering receptor 3): reported as NKp30; experiment (PMID 32764562)
- FCGR3A (Fc gamma receptor IIIa): reported as CD16; experiment (PMID 32764562, 34836966)
